Organism: Homo sapiens
Source: Harmonizome dataset DisGeNET Gene-Phenotype Associations
Set type: phenotype
Association: gene-phenotype associations curated from genetic association studies
Measurement: genetic association by data aggregation from genome-wide association and other genetic association studies

Genes (113):
AIP, ALAD, AMN, APP, ATL1, ATP1A1, BCL2L2-PABPN1, BMPR1A, C4A, CACNA1A, CALR, CAPN1, CAPN3, CASR, CBLIF, CCND1, CCR1, CLCNKB, CSF2, CTDP1, CUBN, EPCAM, ERAP1, FAN1, FAS,
FKRP, GBE1, GJB1, GLA, GNA11, GNA14, GNAS, GPR101, GPT, GSTP1, HBB, HINT1, HLA-B, HLA-DQB1, HLA-DRB1, HMBS, HOXB7, IL10, IL12A, IL23R, INS, JAK2, KCNJ1, KIF5A, KLRC4,
KRAS, LAMC2, LIFR, LYST, MEFV, MEN1, MFN2, MLH1, MLH3, MPL, MSH2, MSH6, MT-CO1, MT-CO2, MT-CO3, MT-ND1, MT-ND4, MT-ND5, MT-ND6, MTHFR, NAGA, NAGLU, NTRK1, OPA3, PABPN1,
PDCD1, PIK3CA, PMP22, PMS1, PMS2, POLG, PRRT2, PTPN22, RPS20, RRM2B, SCN4A, SCYL1, SEMA4A, SEPTIN9, SERPING1, SH2B3, SLC12A1, SLC12A3, SLC19A2, SLC20A2, SLC2A1, STAT4, STRN4, STX16, TCEA1,
TET2, TGFBR2, THPO, TK2, TLR4, TNFRSF1A, TP53, TPM3, TTR, TWIST1, TYMP, UBAC2, ZNF35

Gene list: Paresthesia
Abnormal sensations such as tingling, pricking, or numbness of the skin with no apparent physical cause. (Human Phenotype Ontology, HP_0003401)
Link: https://www.disgenet.org/browser/0/1/0/C0030554
